Organism: Homo sapiens
Source: Gene Ontology annotations
Aspect: molecular function
Evidence codes: IBA biological aspect of ancestor; IDA direct assay; IMP mutant phenotype

Genes annotated directly (10):
- SORT1 (sortilin 1): enables, IDA PMID:18817523
- M6PR (mannose-6-phosphate receptor, cation dependent): enables, IMP (has input VPS35; occurs in perinuclear region of cytoplasm) PMID:27385586; IBA
- SLC11A2 (solute carrier family 11 member 2): enables, IDA PMID:20164305
- IGF2R (insulin like growth factor 2 receptor): enables, IDA PMID:18817523
- SNX3 (sorting nexin 3): enables, IDA PMID:30213940
- RAB7A (RAB7A, member RAS oncogene family): enables, IMP (has input VPS35) PMID:27385586
- WASHC2A (WASH complex subunit 2A): enables, IBA
- TBC1D5 (TBC1 domain family member 5): enables, IMP (has input VPS35) PMID:27385586
- RCSD1 (RCSD domain containing 1): enables, IBA
- WASHC2C (WASH complex subunit 2C): enables, IDA PMID:23331060; IMP (has input VPS35) PMID:27385586; IBA

GO term: retromer complex binding
Binding to a retromer complex.
Identifier: GO:1905394
Parent terms: is a protein-containing complex binding
